# Generalized tonic seizure

Organism: Homo sapiens
Source: Human Phenotype Ontology gene annotations

A generalized tonic seizure is a type of generalized motor seizure characterized by bilateral limb stiffening or elevation, often with neck stiffening without a subsequent clonic phase. The tonic activity can be a sustained abnormal posture, either in extension or flexion, sometimes accompanied by tremor of the extremities.

Genes with this phenotype in their diseases (71):
- SLC32A1 (solute carrier family 32 member 1): Early infantile developmental and epileptic encephalopathy (ORPHA:1934, occasional)
- CASK (calcium/calmodulin dependent serine protein kinase): Early infantile developmental and epileptic encephalopathy (ORPHA:1934, occasional)
- SLC1A2 (solute carrier family 1 member 2): developmental and epileptic encephalopathy, 41 (OMIM:617105, 2/3)
- DOCK7 (dedicator of cytokinesis 7): Early-onset epileptic encephalopathy-cortical blindness-intellectual disability-facial dysmorphism syndrome (ORPHA:411986, frequent)
- SATB1 (SATB homeobox 1): KOHLSCHUTTER-TONZ SYNDROME-LIKE (OMIM:619229, 6/25)
- GABRB3 (gamma-aminobutyric acid type A receptor subunit beta3): Lennox-Gastaut syndrome (ORPHA:2382, frequent)
- SIK1 (salt inducible kinase 1): Early infantile developmental and epileptic encephalopathy (ORPHA:1934, occasional)
- DPM1 (dolichyl-phosphate mannosyltransferase subunit 1, catalytic): DPM1-CDG (ORPHA:79322, occasional)
- DNM1 (dynamin 1): Lennox-Gastaut syndrome (ORPHA:2382, frequent)
- PIGP (phosphatidylinositol glycan anchor biosynthesis class P): Early infantile developmental and epileptic encephalopathy (ORPHA:1934, occasional)
- PCDH19 (protocadherin 19): Dravet syndrome (ORPHA:33069, very rare); PCDH19 clustering epilepsy (ORPHA:714652, frequent)
- GABRA1 (gamma-aminobutyric acid type A receptor subunit alpha1): Dravet syndrome (ORPHA:33069, very rare)
- GRIN1 (glutamate ionotropic receptor NMDA type subunit 1): Early infantile developmental and epileptic encephalopathy (ORPHA:1934, occasional); Bilateral generalized polymicrogyria (ORPHA:208447, occasional)
- KCNQ3 (potassium voltage-gated channel subfamily Q member 3): Self-limited infantile epilepsy (ORPHA:306, frequent); Self-limited neonatal epilepsy (ORPHA:1949, frequent)
- SCN1B (sodium voltage-gated channel beta subunit 1): Dravet syndrome (ORPHA:33069, very rare); Early infantile developmental and epileptic encephalopathy (ORPHA:1934, occasional)
- KARS1 (lysyl-tRNA synthetase 1): leukoencephalopathy, progressive, infantile-onset, with or without deafness (OMIM:619147, 1/1)
- COG2 (component of oligomeric golgi complex 2): COG2-CDG (ORPHA:435934, frequent); congenital disorder of glycosylation, type IIq (OMIM:617395, 1/1)
- NECAP1 (NECAP endocytosis associated 1): developmental and epileptic encephalopathy, 21 (OMIM:615833, 4/4)
- NEUROD2 (neuronal differentiation 2): Early infantile developmental and epileptic encephalopathy (ORPHA:1934, occasional)
- PRRT2 (proline rich transmembrane protein 2): Self-limited infantile epilepsy (ORPHA:306, frequent)
- MDH2 (malate dehydrogenase 2): developmental and epileptic encephalopathy, 51 (OMIM:617339, 2/3)
- CTCF (CCCTC-binding factor): CTCF-related neurodevelopmental disorder (OMIM:615502, 1/46)
- COQ8A (coenzyme Q8A): autosomal recessive ataxia due to ubiquinone deficiency (OMIM:612016, 1/2)
- TBCD (tubulin folding cofactor D): Early-onset progressive diffuse brain atrophy-microcephaly-muscle weakness-optic atrophy syndrome (ORPHA:496641, frequent); early-onset progressive diffuse brain atrophy-microcephaly-muscle weakness-optic atrophy syndrome (OMIM:617193, 4/8)
- PNKP (polynucleotide kinase 3'-phosphatase): Early infantile developmental and epileptic encephalopathy (ORPHA:1934, occasional)
- DMXL2 (Dmx like 2): Early infantile developmental and epileptic encephalopathy (ORPHA:1934, occasional)
- PIGQ (phosphatidylinositol glycan anchor biosynthesis class Q): Early infantile developmental and epileptic encephalopathy (ORPHA:1934, occasional)
- VPS50 (VPS50 subunit of EARP/GARPII complex): neurodevelopmental disorder with microcephaly, seizures, and neonatal cholestasis (OMIM:619685, 1/2)
- CDKL5 (cyclin dependent kinase like 5): CDKL5-deficiency disorder (ORPHA:505652, very frequent); Early infantile developmental and epileptic encephalopathy (ORPHA:1934, occasional)
- LONP1 (lon peptidase 1, mitochondrial): CODAS syndrome (OMIM:600373, 1/8)
- PACS2 (phosphofurin acidic cluster sorting protein 2): developmental and epileptic encephalopathy, 66 (OMIM:618067, 1/13)
- RHOBTB2 (Rho related BTB domain containing 2): Early infantile developmental and epileptic encephalopathy (ORPHA:1934, occasional)
- PAFAH1B1 (platelet activating factor acetylhydrolase 1b regulatory subunit 1): Lissencephaly due to LIS1 mutation (ORPHA:95232, occasional)
- TRIM8 (tripartite motif containing 8): Early infantile developmental and epileptic encephalopathy (ORPHA:1934, occasional)
- STXBP1 (syntaxin binding protein 1): developmental and epileptic encephalopathy, 4 (OMIM:612164)
- GRM7 (glutamate metabotropic receptor 7): Early infantile developmental and epileptic encephalopathy (ORPHA:1934, occasional)
- RNU2-2 (RNA, U2 small nuclear 2): developmental and epileptic encephalopathy 119 (OMIM:621304, 2/6)
- EEF1A2 (eukaryotic translation elongation factor 1 alpha 2): autosomal dominant intellectual developmental disorder 38 (OMIM:616393, 1/2)
- SCN9A (sodium voltage-gated channel alpha subunit 9): Dravet syndrome (ORPHA:33069, very rare)
- KCNQ2 (potassium voltage-gated channel subfamily Q member 2): Self-limited infantile epilepsy (ORPHA:306, frequent); Self-limited neonatal epilepsy (ORPHA:1949, frequent); KCNQ2-related developmental and epileptic encephalopathy (ORPHA:439218, very frequent)
- MAPK10 (mitogen-activated protein kinase 10): Lennox-Gastaut syndrome (ORPHA:2382, frequent)
- SCN1A (sodium voltage-gated channel alpha subunit 1): Dravet syndrome (ORPHA:33069, very rare); generalized epilepsy with febrile seizures plus, type 2 (OMIM:604403); Lennox-Gastaut syndrome (ORPHA:2382, frequent)
- PIGA (phosphatidylinositol glycan anchor biosynthesis class A): multiple congenital anomalies-hypotonia-seizures syndrome 2 (OMIM:300868, 2/2)
- ARX (aristaless related homeobox): Early infantile developmental and epileptic encephalopathy (ORPHA:1934, occasional)
- CHD2 (chromodomain helicase DNA binding protein 2): Lennox-Gastaut syndrome (ORPHA:2382, frequent)
- GRIN2A (glutamate ionotropic receptor NMDA type subunit 2A): Early-onset epileptic encephalopathy and intellectual disability due to GRIN2A mutation (ORPHA:289266, occasional)
- GNB1 (G protein subunit beta 1): intellectual developmental disorder, autosomal dominant 42 (OMIM:616973, 2/13)
- GNAO1 (G protein subunit alpha o1): developmental and epileptic encephalopathy, 17 (OMIM:615473, 4/4); Early infantile developmental and epileptic encephalopathy (ORPHA:1934, occasional)
- CUX2 (cut like homeobox 2): Lennox-Gastaut syndrome (ORPHA:2382, frequent)
- LGI1 (leucine rich glioma inactivated 1): Early infantile developmental and epileptic encephalopathy (ORPHA:1934, occasional)
- GABRG2 (gamma-aminobutyric acid type A receptor subunit gamma2): Dravet syndrome (ORPHA:33069, very rare)
- TMEM63B (transmembrane protein 63B): developmental and epileptic encephalopathy 118 (OMIM:621250, 1/1)
- BORCS8 (BLOC-1 related complex subunit 8): neurodegeneration, infantile-onset, with optic atrophy and brain abnormalities (OMIM:620987, 1/1)
- TANGO2 (transport and golgi organization 2 homolog): Recurrent metabolic encephalomyopathic crises-rhabdomyolysis-cardiac arrhythmia-intellectual disability syndrome (ORPHA:480864, occasional)
- SLC6A19 (solute carrier family 6 member 19): Hartnup disease (OMIM:234500, 1/1)
- ADGRV1 (adhesion G protein-coupled receptor V1): febrile seizures, familial, 4 (OMIM:604352)
- HCN2 (hyperpolarization activated cyclic nucleotide gated potassium and sodium channel 2): familial febrile seizures 2 (OMIM:602477)
- CACNB4 (calcium voltage-gated channel auxiliary subunit beta 4): epilepsy, idiopathic generalized, susceptibility to, 9 (OMIM:607682, 1/11)
- CPLX1 (complexin 1): developmental and epileptic encephalopathy, 63 (OMIM:617976, 1/3)
- SCN2A (sodium voltage-gated channel alpha subunit 2): Self-limited infantile epilepsy (ORPHA:306, frequent); Dravet syndrome (ORPHA:33069, very rare); Early infantile developmental and epileptic encephalopathy (ORPHA:1934, occasional)
- CACNA1A (calcium voltage-gated channel subunit alpha1 A): Lennox-Gastaut syndrome (ORPHA:2382, frequent)
- CACNA1E (calcium voltage-gated channel subunit alpha1 E): Early infantile developmental and epileptic encephalopathy (ORPHA:1934, occasional)
- ARHGEF9 (Cdc42 guanine nucleotide exchange factor 9): Hyperekplexia-epilepsy syndrome (ORPHA:163985, frequent)
- RPL10 (ribosomal protein L10): X-linked intellectual disability-cerebellar hypoplasia-spondylo-epiphyseal dysplasia syndrome (ORPHA:459070, occasional)
- KCNT1 (potassium sodium-activated channel subfamily T member 1): developmental and epileptic encephalopathy, 14 (OMIM:614959, 3/8)
- SCN8A (sodium voltage-gated channel alpha subunit 8): Self-limited infantile epilepsy (ORPHA:306, frequent)
- GTF3C3 (general transcription factor IIIC subunit 3): neurodevelopmental disorder with dysmorphic facies, brain anomalies, and seizures (OMIM:621201, 3/3)
- SLC25A22 (solute carrier family 25 member 22): Early infantile developmental and epileptic encephalopathy (ORPHA:1934, occasional)
- PIGT (phosphatidylinositol glycan anchor biosynthesis class T): Intellectual disability-seizures-hypophosphatasia-ophthalmic-skeletal anomalies syndrome (ORPHA:369837, frequent)
- KCNA1 (potassium voltage-gated channel subfamily A member 1): Early infantile developmental and epileptic encephalopathy (ORPHA:1934, occasional)
- TUBA1A (tubulin alpha 1a): lissencephaly due to TUBA1A mutation (OMIM:611603, 1/5)

Identifier: HP:0010818
Synonyms: Generalised hypertonic seizure; Generalised tonic seizure; Generalised tonic seizures; Generalized hypertonic seizure; Generalized tonic seizures
Parent terms: is a Generalized-onset motor seizure; is a Tonic seizure
